microRNA set: heterotrimeric G-protein binding (GO:0032795)
Species: Rattus norvegicus
Database: miEAA, GO Annotations indirect mature

microRNAs (3):
rno-miR-342-3p, rno-miR-150-5p, rno-miR-290
